1-phosphatidylinositol-5-kinase activity
Drosophila melanogaster, Gene Ontology annotations

Catalysis of the reaction: a 1-phosphatidyl-1D-myo-inositol + ATP = a 1-phosphatidyl-1D-myo-inositol 5-phosphate + ADP + H+.

Identifier: GO:0052810
Synonyms: 1-phosphatidylinositol 5-kinase activity
Parent terms: is a phosphatidylinositol kinase activity
Aspect: molecular function
Evidence codes: IDA direct assay; IEA electronic annotation

Genes annotated directly (1):
- fab1 (fab1 kinase): enables, IDA PMID:37316298; IEA
